# transcription factor TFIIH holo complex binding

Organism: Rattus norvegicus
Source: Gene Ontology annotations
Aspect: molecular function
Evidence codes: ISO sequence orthology

Binding to a transcription factor TFIIH holo complex.

Genes annotated directly (1):
- Whr1 (winged helix repair factor 1): enables, ISO

Identifier: GO:0062058
Parent terms: is a protein-containing complex binding
